Organism: Homo sapiens
Source: miEAA, miRPathDB GO Biological process mature

microRNAs (1):
hsa-miR-203a-3p

microRNA set: regulation of potassium ion transmembrane transport
